SKA3
Homo sapiens, miEAA, miRTarBase mature

microRNAs (6):
hsa-let-7a-5p, hsa-miR-193b-3p, hsa-miR-3667-5p, hsa-miR-1276, hsa-miR-3160-3p, hsa-miR-6719-3p
